DCAF1 (Homo sapiens): relations recorded in curated interaction databases

DCAF1 interacts with ABT1 (BioGRID) [PMID 33961781]; ANP32A (BioGRID) [PMID 26344197]; AP2M1 (BioGRID) [PMID 26186194]; ATM (BioGRID) [PMID 22184063]; ATP5F1A (BioGRID) [PMID 35831314]; ATR (BioGRID) [PMID 22184063]; AURKAIP1 (IntAct/BioGRID) [PMID 28514442, 33961781]; BCL11B (BioGRID) [PMID 31511615]; BRD1 (BioGRID) [PMID 31753913]; C2CD4B (BioGRID) [PMID 33961781]; CAPZB (BioGRID) [PMID 35271311]; CAVIN1 (BioGRID) [PMID 35831314]; CCNL2 (BioGRID) [PMID 25532805]; CCP110 (BioGRID) [PMID 28242748]; CEP162 (IntAct/BioGRID) [PMID 26638075]; CEP250 (BioGRID) [PMID 23443559]; CEP78 (BioGRID) [PMID 28242748, 29724823, 34259627]; CFAP20 (IntAct/BioGRID) [PMID 27173435]; CLTA (BioGRID) [PMID 35271311]; COP1 (BioGRID) [PMID 19295130, 37689310]; COPS2 (BioGRID) [PMID 33355139, 33961781, 35831314]; COPS3 (BioGRID) [PMID 17609381, 18606781, 19295130, 33355139, 35831314]; COPS4 (BioGRID) [PMID 18606781, 19295130, 33355139, 35831314]; COPS5 (IntAct/BioGRID) [PMID 18606781, 18850735, 19295130, 19615732, 21145461, 33355139 and 2 more]; COPS6 (IntAct/BioGRID) [PMID 18606781, 19295130, 19615732, 21145461, 33355139, 33961781 and 1 more].
DCAF1 interacts with COPS7A (IntAct/BioGRID) [PMID 18606781, 19295130, 26496610, 35831314]; COPS7B (BioGRID) [PMID 18606781, 33355139, 35831314]; COPS8 (IntAct/BioGRID) [PMID 17609381, 28514442, 33355139, 33961781, 35831314]; CTCF (IntAct/BioGRID) [PMID 34591612]; CUL1 (BioGRID) [PMID 18606781]; CUL3 (BioGRID) [PMID 35563538]; CUL4A (IntAct/DIP/BioGRID) [PMID 16949367, 17079684, 17609381, 17630831, 18606781, 19295130 and 8 more]; CUL4B (IntAct/DIP/BioGRID) [PMID 16949367, 21145461, 21613998, 22038470, 26496610, 28416635 and 2 more]; CUL5 (IntAct/BioGRID) [PMID 21145461]; DCAF12 (BioGRID) [PMID 37689310]; DCAF15 (BioGRID) [PMID 31452512]; DCUN1D1 (IntAct/BioGRID) [PMID 21145461]; DDA1 (IntAct/DIP/BioGRID) [PMID 17609381, 19295130, 20562859, 21613998, 26344197, 33355139]; DDB1 (IntAct/DIP/BioGRID) [PMID 16949367, 17314515, 17609381, 18606781, 19287380, 19295130 and 22 more]; DNAJC16 (BioGRID) [PMID 33957083]; DOCK7 (BioGRID) [PMID 35831314]; DTNBP1 (BioGRID) [PMID 26186194]; DUSP2 (BioGRID) [PMID 28675297]; DUSP26 (BioGRID) [PMID 28675297]; DVL2 (BioGRID) [PMID 34299191]; DYNLL1 (BioGRID) [PMID 35831314]; DYRK2 (IntAct/BioGRID) [PMID 19287380, 28242748, 29507117, 30590706, 32707033]; EGLN3 (BioGRID) [PMID 26972000]; EIF2B4 (BioGRID) [PMID 35831314]; EME1 (IntAct) [PMID 24412650].
DCAF1 interacts with EPB41L2 (BioGRID) [PMID 35831314]; EPB41L3 (IntAct/BioGRID) [PMID 24366813]; EPS15 (BioGRID) [PMID 19380743]; ERCC1 (IntAct) [PMID 24412650]; ERCC4 (IntAct) [PMID 24412650]; ESCO2 (BioGRID) [PMID 30100344]; ESR1 (IntAct/BioGRID) [PMID 28068668]; EXO1 (BioGRID) [PMID 30352932]; FAM120AOS (BioGRID) [PMID 33961781]; FGFRL1 (IntAct/BioGRID) [PMID 28514442]; FOXM1 (BioGRID) [PMID 28416635]; FTSJ3 (BioGRID) [PMID 24778252]; GPS1 (BioGRID) [PMID 33355139, 33961781, 35831314]; GRB2 (BioGRID) [PMID 35831314]; H1-1 (BioGRID) [PMID 24360965]; H1-2 (BioGRID) [PMID 24360965]; H3-3A (BioGRID) [PMID 27626385]; H3-3B (BioGRID) [PMID 27626385]; H3-4 (BioGRID) [PMID 24360965]; H3C1 (BioGRID) [PMID 22184063]; H3C10 (BioGRID) [PMID 22184063]; H3C11 (BioGRID) [PMID 22184063]; H3C12 (BioGRID) [PMID 22184063]; H3C2 (BioGRID) [PMID 22184063]; H3C3 (BioGRID) [PMID 22184063].
DCAF1 interacts with H3C4 (BioGRID) [PMID 22184063]; H3C6 (BioGRID) [PMID 22184063]; H3C7 (BioGRID) [PMID 22184063]; H3C8 (BioGRID) [PMID 22184063]; HADHA (HPRD) [PMID 18332868]; HDAC1 (BioGRID) [PMID 22184063, 26679995]; HDAC2 (BioGRID) [PMID 26679995]; HDAC3 (BioGRID) [PMID 26679995]; HDAC8 (BioGRID) [PMID 26679995]; HLTF (BioGRID) [PMID 29079575]; HMGB1 (IntAct) [PMID 22157821]; HPSE2 (BioGRID) [PMID 33961781]; HSCB (IntAct/BioGRID) [PMID 28380382]; HSP90AB1 (BioGRID) [PMID 35831314]; HSPA1L (HPRD) [PMID 18332868]; HSPA4 (BioGRID) [PMID 35271311]; HSPA5 (BioGRID/HPRD) [PMID 18332868, 35831314]; HSPA6 (BioGRID) [PMID 35831314]; HSPA8 (HPRD) [PMID 18332868]; KATNA1 (BioGRID) [PMID 19287380]; KIFC3 (IntAct/BioGRID) [PMID 26496610]; KSR1 (BioGRID) [PMID 26549023]; LATS1 (IntAct) [PMID 25026211]; LATS2 (IntAct) [PMID 25026211]; LLGL2 (IntAct/BioGRID) [PMID 26496610, 28514442, 33961781].
DCAF1 interacts with LRRC31 (BioGRID) [PMID 33005030]; MACROH2A1 (BioGRID) [PMID 28242625]; MAP10 (BioGRID) [PMID 33961781]; MAP1LC3A (BioGRID) [PMID 22963397]; MAPK14 (IntAct/BioGRID) [PMID 26496610]; MCM10 (BioGRID) [PMID 22570418, 26032416]; MFAP1 (BioGRID) [PMID 35831314]; MINK1 (BioGRID) [PMID 32640226]; MOAP1 (BioGRID) [PMID 27721409]; MOV10 (BioGRID) [PMID 22658674]; MRFAP1 (BioGRID) [PMID 22038470]; MRPL35 (IntAct/BioGRID) [PMID 28514442, 33961781]; MTMR1 (BioGRID) [PMID 35271311]; MUS81 (IntAct/BioGRID) [PMID 24412650, 27354282]; MYC (BioGRID) [PMID 29467282, 36424410]; MYH6 (IntAct/BioGRID) [PMID 26496610]; MYH9 (BioGRID) [PMID 35831314]; MYO6 (BioGRID) [PMID 26950368]; NCKIPSD (BioGRID) [PMID 35831314]; NCL (BioGRID) [PMID 26344197]; NEDD8 (IntAct/BioGRID) [PMID 21145461, 33355139]; NF2 (IntAct/BioGRID/HPRD) [PMID 18332868, 20178741, 21750658, 24912773, 26549023, 28514442 and 1 more]; NFE2L2 (BioGRID) [PMID 32171724]; NOL9 (IntAct/BioGRID) [PMID 28514442, 33961781]; NR2C2 (BioGRID) [PMID 24703702].
DCAF1 interacts with NR4A1 (IntAct) [PMID 20195357]; NTRK1 (BioGRID) [PMID 25921289]; NUP43 (BioGRID) [PMID 37689310]; PLCD3 (BioGRID) [PMID 33961781]; PLCG1 (BioGRID) [PMID 35831314]; PLD1 (BioGRID) [PMID 35007762]; PLEKHA4 (BioGRID) [PMID 31091453]; PLK1 (IntAct/BioGRID) [PMID 25659891, 32707033]; PNKP (BioGRID) [PMID 15385968]; POU5F1 (BioGRID) [PMID 26687479]; PPP2R1A (BioGRID) [PMID 25720411, 26281983]; PPP2R1B (BioGRID) [PMID 26281983]; PRKCZ (IntAct/BioGRID) [PMID 31980649]; PRKDC (BioGRID) [PMID 22184063]; PRPS1 (IntAct) [PMID 32814053]; PTP4A3 (BioGRID) [PMID 28675297]; PWP1 (BioGRID) [PMID 33355139]; PYGO2 (BioGRID) [PMID 26170450]; PYHIN1 (IntAct/BioGRID) [PMID 25665578, 26186194, 28077445, 28514442, 33961781]; RAG1 (BioGRID) [PMID 22157821]; RAG2 (BioGRID) [PMID 22157821]; RBX1 (BioGRID) [PMID 20870715, 33355139, 33504946]; RCHY1 (BioGRID) [PMID 34091597]; RDX (BioGRID) [PMID 33961781]; RECQL4 (BioGRID) [PMID 29229926].
DCAF1 interacts with RELA (BioGRID) [PMID 36055411]; RNF4 (BioGRID) [PMID 29180619]; RORA (BioGRID) [PMID 23063525]; RPL10 (BioGRID) [PMID 33961781]; RPL13 (BioGRID) [PMID 26186194]; RPL13A (BioGRID) [PMID 33961781]; RPL14 (IntAct/BioGRID) [PMID 26186194, 28514442, 33961781]; RPL15 (IntAct/BioGRID) [PMID 28514442, 33961781]; RPL18 (IntAct/BioGRID) [PMID 28514442, 33961781]; RPL18A (BioGRID) [PMID 33961781]; RPL19 (BioGRID) [PMID 33961781]; RPL23A (BioGRID) [PMID 33961781]; RPL23AP32 (BioGRID) [PMID 33961781]; RPL27A (BioGRID) [PMID 33961781]; RPL3 (BioGRID) [PMID 33961781]; RPL35 (BioGRID) [PMID 33961781]; RPL36AL (BioGRID) [PMID 33961781]; RPL4 (BioGRID) [PMID 33961781]; RPL6 (IntAct/BioGRID) [PMID 26186194, 28514442]; RPL7 (IntAct/BioGRID) [PMID 28514442, 33961781]; RPL7A (BioGRID) [PMID 33961781]; RPS24 (BioGRID) [PMID 33961781]; RPS6 (BioGRID) [PMID 33961781]; RPS8 (BioGRID) [PMID 22939629]; RPS9 (BioGRID) [PMID 33961781].
DCAF1 interacts with SAMHD1 (IntAct/DIP/BioGRID) [PMID 21613998, 22362772, 23677995, 24336198, 35803902]; SEC61B (HPRD) [PMID 18332868]; SENP3 (BioGRID) [PMID 33961781]; SIRT7 (BioGRID) [PMID 24703702, 33648539]; SLX4 (IntAct) [PMID 19596235, 24412650]; SMG9 (IntAct/BioGRID) [PMID 26496610]; SOX2 (IntAct/BioGRID) [PMID 23667531, 26186194]; SP100 (BioGRID) [PMID 31753913]; SP110 (BioGRID) [PMID 31753913]; SRP14 (BioGRID) [PMID 35271311]; SULF2 (BioGRID) [PMID 33961781]; TACSTD2 (BioGRID) [PMID 33961781]; TCEANC2 (IntAct/BioGRID) [PMID 28514442, 33961781]; TERT (BioGRID) [PMID 23362280, 23612978]; TET1 (BioGRID) [PMID 25557551, 36056023]; TET2 (BioGRID) [PMID 25557551]; TET3 (BioGRID) [PMID 25557551]; TFPT (BioGRID) [PMID 33961781]; TIMM13 (IntAct/BioGRID) [PMID 26496610]; TIPARP (BioGRID) [PMID 35439318]; TMPRSS2 (BioGRID) [PMID 34162861]; TOPBP1 (BioGRID) [PMID 24239288]; TP53 (BioGRID) [PMID 22184063, 27626385]; TP53TG5 (IntAct/BioGRID) [PMID 28514442, 33961781]; TRIM28 (BioGRID) [PMID 35271311].
DCAF1 interacts with TRIM67 (BioGRID) [PMID 36215168]; U2AF1 (BioGRID) [PMID 22939629]; UBC (IntAct/BioGRID) [PMID 20178741, 25026211]; UBE2D2 (BioGRID) [PMID 20870715]; UBE2D3 (BioGRID) [PMID 33355139]; UBE2M (BioGRID) [PMID 28581483]; UBR5 (BioGRID) [PMID 19287380, 35831314]; UBXN7 (IntAct/BioGRID) [PMID 18775313]; UNG (BioGRID) [PMID 20870715, 21226479, 22292079]; VIRMA (BioGRID) [PMID 29507755]; VPS72 (BioGRID) [PMID 35831314]; VTN (IntAct/BioGRID) [PMID 28514442, 33961781]; WDR46 (BioGRID) [PMID 28514442, 33961781]; WWP1 (BioGRID) [PMID 35264565]; XAGE1A (IntAct/BioGRID) [PMID 28514442]; XAGE1B (IntAct/BioGRID) [PMID 28514442]; YWHAE (BioGRID) [PMID 23472066]; ZFC3H1 (IntAct/BioGRID) [PMID 26496610, 28514442, 33961781]; ZNF223 (BioGRID) [PMID 33961781]; ZNF263 (IntAct/BioGRID) [PMID 28514442, 33961781]; ZNF276 (BioGRID) [PMID 33961781]; ZNF462 (BioGRID) [PMID 33961781]; ZNF550 (BioGRID) [PMID 33961781]; ZNF707 (BioGRID) [PMID 26186194]; ZNF747 (BioGRID) [PMID 33961781].
DCAF1 interacts with ZNF816 (IntAct/BioGRID) [PMID 28514442, 33961781]; ZRANB1 (BioGRID) [PMID 35944360]; ZRANB2 (HPRD) [PMID 18332868].
DCAF1 is in a complex with CUL4A (IntAct) [PMID 14681455, 34595758]; CUL4B (IntAct) [PMID 14681455, 34595758]; DDB1 (IntAct/CORUM) [PMID 14681455, 19287380, 34595758]; DYRK2 (CORUM) [PMID 19287380]; RBX1 (IntAct) [PMID 14681455, 34595758]; UBR5 (CORUM) [PMID 19287380].